# Aplasia/Hypoplasia of the tongue

Organism: Homo sapiens
Source: DisGeNET, all sources
Class: Finding

Score 0.1 to 0.3 (19):
REV3L, PLXND1, RPGRIP1L, B9D1, WDPCP, TMEM216, MKS1, CEP55, RPGRIP1, CC2D2A, TMEM231, CSPP1, TCTN2, CEP290, B9D2, TMEM107, TMEM67, VPS13B, MYMK

UMLS: C4023916
